# forkhead

Organism: Homo sapiens
Source: Harmonizome dataset GeneRIF Biological Term Annotations
Set type: biological term
Association: gene-biological term associations from literature-supported statements describing functions of genes
Measurement: association by literature curation

Genes (82):
- ID3 (inhibitor of DNA binding 3)
- NFKB1 (nuclear factor kappa B subunit 1)
- SGK1 (serum/glucocorticoid regulated kinase 1)
- CHI3L1 (chitinase 3 like 1)
- FOXC1 (forkhead box C1)
- EPAS1 (endothelial PAS domain protein 1)
- LEP (leptin)
- MMP1 (matrix metallopeptidase 1)
- FOXP2 (forkhead box P2)
- FOXD4 (forkhead box D4)
- PPP2R2A (protein phosphatase 2 regulatory subunit Balpha)
- SP1 (Sp1 transcription factor)
- FOXG1 (forkhead box G1)
- FOXQ1 (forkhead box Q1)
- SREBF2 (sterol regulatory element binding transcription factor 2)
- AKT2 (AKT serine/threonine kinase 2)
- CD4 (CD4 molecule)
- MIR96 (microRNA 96)
- AKR1B1 (aldo-keto reductase family 1 member B)
- GTF2E2 (general transcription factor IIE subunit 2)
- FOXM1 (forkhead box M1)
- GADD45A (growth arrest and DNA damage inducible alpha)
- TGFB1 (transforming growth factor beta 1)
- FOXP3 (forkhead box P3)
- BCOR (BCL6 corepressor)
- FOXA2 (forkhead box A2)
- CTNNB1 (catenin beta 1)
- PGR (progesterone receptor)
- TWIST1 (twist family bHLH transcription factor 1)
- MIR182 (microRNA 182)
- BMP2 (bone morphogenetic protein 2)
- MIR194-1 (microRNA 194-1)
- FOXL2 (forkhead box L2)
- MAPK8IP1 (mitogen-activated protein kinase 8 interacting protein 1)
- FAS (Fas cell surface death receptor)
- NR4A2 (nuclear receptor subfamily 4 group A member 2)
- ESR2 (estrogen receptor 2)
- FOXP1 (forkhead box P1)
- FOXO3 (forkhead box O3)
- WNT4 (Wnt family member 4)
- TIMP1 (TIMP metallopeptidase inhibitor 1)
- IFNG (interferon gamma)
- STAT3 (signal transducer and activator of transcription 3)
- SOD2 (superoxide dismutase 2)
- PPARGC1A (PPARG coactivator 1 alpha)
- ESR1 (estrogen receptor 1)
- TGFB2 (transforming growth factor beta 2)
- SLC2A4 (solute carrier family 2 member 4)
- MTOR (mechanistic target of rapamycin kinase)
- TNF (tumor necrosis factor)
- SIRT1 (sirtuin 1)
- DACH1 (dachshund family transcription factor 1)
- FOXA1 (forkhead box A1)
- PPARA (peroxisome proliferator activated receptor alpha)
- BCL2L11 (BCL2 like 11)
- KLF6 (KLF transcription factor 6)
- FOXO1 (forkhead box O1)
- IL10 (interleukin 10)
- IL2RA (interleukin 2 receptor subunit alpha)
- RNF8 (ring finger protein 8)
- TSC22D3 (TSC22 domain family member 3)
- EGFR (epidermal growth factor receptor)
- LDHA (lactate dehydrogenase A)
- UGT2B17 (UDP glucuronosyltransferase family 2 member B17)
- PTK2B (protein tyrosine kinase 2 beta)
- FOXE1 (forkhead box E1)
- CYP51A1 (cytochrome P450 family 51 subfamily A member 1)
- FOXO4 (forkhead box O4)
- FSHB (follicle stimulating hormone subunit beta)
- RALA (RAS like proto-oncogene A)
- VEGFA (vascular endothelial growth factor A)
- FOXC2 (forkhead box C2)
- FOXF1 (forkhead box F1)
- TP53 (tumor protein p53)
- PPARG (peroxisome proliferator activated receptor gamma)
- ID1 (inhibitor of DNA binding 1)
- MAPK8 (mitogen-activated protein kinase 8)
- CAV1 (caveolin 1)
- MMP3 (matrix metallopeptidase 3)
- YWHAQ (tyrosine 3-monooxygenase/tryptophan 5-monooxygenase activation protein theta)
- KMT2A (lysine methyltransferase 2A)
- CEBPB (CCAAT enhancer binding protein beta)
